# regulation of T cell differentiation (GO:0045580)

Organism: Mus musculus
Source: miEAA, GO Annotations indirect mature

microRNAs (20):
- mmu-miR-29a-3p
- mmu-miR-29b-3p
- mmu-miR-345-3p
- mmu-miR-24-3p
- mmu-miR-23a-3p
- mmu-miR-2183
- mmu-miR-1983
- mmu-miR-463-3p
- mmu-let-7b-5p
- mmu-miR-376b-3p
- mmu-miR-1958
- mmu-miR-412-3p
- mmu-miR-324-3p
- mmu-miR-5116
- mmu-miR-23b-3p
- mmu-miR-703
- mmu-miR-296-3p
- mmu-miR-149-5p
- mmu-miR-3112-5p
- mmu-miR-224-5p
